Organism: Arabidopsis thaliana
Source: Gene Ontology annotations
Aspect: biological process
Evidence codes: IMP mutant phenotype; IPI physical interaction

Genes annotated directly (4):
- AT5G18190 (Protein kinase family protein): acts upstream of or within, IPI with PYL1 PMID:29505832
- ROC1 (rotamase CYP 1): acts upstream of or within, IMP PMID:22463079
- AT2G25760 (Protein kinase family protein): acts upstream of or within, IPI with PYL1 PMID:29505832
- AT3G03940 (Protein kinase family protein): acts upstream of or within, IPI with PYL1 PMID:29505832

Further genes annotated to more specific terms (4):
ANK6 AT4G16360 AT4G36390 AT5G06830

GO term: regulation of protein phosphorylation
Any process that modulates the frequency, rate or extent of addition of phosphate groups into an amino acid in a protein.
Identifier: GO:0001932
Synonyms: regulation of protein amino acid phosphorylation
Parent terms: is a regulation of protein modification process; is a regulation of phosphorylation
Regulates: regulates protein phosphorylation
Child terms with annotated genes: negative regulation of protein phosphorylation (1); regulation of protein kinase activity (3)
